Phenotype: chemical compound accumulation: increased (malate(2-))
Species: Saccharomyces cerevisiae S288C
Database: Saccharomyces Genome Database phenotype annotations
Parent terms: is a chemical compound accumulation: increased

Genes whose perturbation gives this phenotype (1):
- CDC48 (AAA family ATPase CDC48): conditional, classical genetics, 2.2-fold increase in malate relative to wt PMID:36761826
